# M11.4

Organism: Homo sapiens
Source: BloodGen3 blood transcription modules
Method: co-expression across 16 blood transcriptome conditions

Genes (26):
- AP2M1 (adaptor related protein complex 2 subunit mu 1)
- AP2S1 (adaptor related protein complex 2 subunit sigma 1)
- ATG9A (autophagy related 9A)
- B4GALT3 (beta-1,4-galactosyltransferase 3)
- BABAM1 (BRISC and BRCA1 A complex member 1)
- BCL2L13 (BCL2 like 13)
- CYB5R3 (cytochrome b5 reductase 3)
- DAP (death associated protein)
- DENND1A (DENN domain containing 1A)
- ELOB (elongin B)
- HK1 (hexokinase 1)
- JUND (JunD proto-oncogene, AP-1 transcription factor subunit)
- MSI2 (musashi RNA binding protein 2)
- NTAN1 (N-terminal asparagine amidase)
- NUCB1 (nucleobindin 1)
- PA2G4 (proliferation-associated 2G4)
- POLR1D (RNA polymerase I and III subunit D)
- RETREG2 (reticulophagy regulator family member 2)
- RGCC (regulator of cell cycle)
- UBAC1 (UBA domain containing 1)
- UBAP1 (ubiquitin associated protein 1)
- UBL7 (ubiquitin like 7)
- UROD (uroporphyrinogen decarboxylase)
- WDR13 (WD repeat domain 13)
- WIPI2 (WD repeat domain, phosphoinositide interacting 2)
- ZMAT2 (zinc finger matrin-type 2)

Module aggregate: A37
